Organism: Homo sapiens
Source: Enrichr library Rare Diseases GeneRIF ARCHS4 Predictions
Set type: genes associated with a disease
Resource: https://www.ncbi.nlm.nih.gov/gene/about-generif

Genes (200):
A1BG, ABCA6, ABCA9, ABCC6, AC008072.1, ACKR2, ACOT11, ACSM2A, ACSM2B, ACSM5, ADAM32, ADAMTSL3, ADGRE2, ADH4, AKR1B15, AL023806.1, ALDH2, ALPK1, AP002962.1, AP4S1, APOL4, APOL6, ARHGEF10L, ASB3, ASGR1,
ASPA, ATP10B, ATP9B, B4GALNT2, BCO1, BEST1, BHMT2, BTBD19, C1QC, C1R, C1RL, C1S, C2, C4A, C4BPB, C5AR1, C5AR2, CCDC122, CCDC125, CCDC169, CCDC30, CCDC57, CCL16, CD14, CD163,
CD68, CDKL5, CEBPD, CFAP69, CFLAR, CLEC4E, CLN3, CLN5, CPN2, CPQ, CXCL16, CYB5R4, CYB5R5, CYP3A5, CYP4F3, DCDC1, DYNAP, ECHDC2, EFCAB12, EFCAB6, EYS, FAM228B, FAM241A, FAM47E, FBXO15,
FCGRT, FMO5, FRK, GCKR, GGT5, GHR, GLIPR1L2, GNAT1, GSN, GSTO2, GTF2IP7, H6PD, HELB, HNMT, HNRNPA1P54, HSD17B2, HTN1, IGFL4, IMPG1, INTU, KANK1, KCNE4, KCNJ5, KCNMB1, KCNV1,
KIAA1328, KIAA2012, KLB, KYNU, LILRA6, LILRB4, LILRB5, LINC02898, LRG1, MAN2B2, MCF2L2, MCOLN1, MFRP, MIPOL1, MLXIPL, MORN3, MPV17L, MRNIP, MST1, MYLK3, MYO7A, MYORG, NINJ1, NOPCHAP1, NUPR1,
NXNL2, ODF2L, OLA1P3, P2RX4, PCARE, PDE6A, PI16, PIPOX, PKD1L2, PLA2G4C, PLIN5, PRELP, PTGIR, RBP3, RCVRN, RDH16, RGN, RGR, RHO, RILPL1, RILPL2, RLBP1, RP11-10O17.1, RP11-124L9.2, RP11-153M7.3,
RP11-307A17.2, RP11-455G16.1, RP11-536C10.3, RP11-568K15.1, RP5-1000K24.2, RPAP2, RPE65, SDS, SERPINA10, SERPINF1, SERPING1, SLC11A1, SLC15A3, SLC22A25, SLC22A8, SLC27A1, SLC27A5, SLC43A2, SLC67A1, SLCO2B1, SPATA6L, SPTLC3, SRD5A1, STARD8, SULT1B1,
SZT2, TBC1D8, TCAF2, TCF23, TCTN1, TEX35, TMEM106A, TMEM127, TMEM212, TMT1A, TOGARAM2, TOM1, TPH2, TRIM73, TTC7B, UPB1, USH2A, UTS2B, WDPCP, WFDC1, WTIP, ZBTB8B, ZC3H11D, ZNF471, ZNF670-ZNF695

Set: Pseudoxanthoma elasticum
